# very long-chain fatty acid metabolic process (GO:0000038)

Organism: Caenorhabditis elegans
Source: WormEnrichr library GO Biological Process GeneRIF Predicted zscore
Set type: genes predicted for the term from their co-expression with genes already linked to it

Genes (199):
aagr-1, aagr-2, abhd-3.2, AC3.5, acl-7, acox-1.4, acs-1, acs-5, act-5, ads-1, adt-2, amt-4, apy-1, asb-2, asp-2, asp-3, asp-5, atic-1, atn-1, bas-1, bcat-1, bcf-1, bckd-1B, bgal-2, C01B10.3,
C05D12.3, C05D2.8, C06H5.6, C18A11.3, C18B2.5, C23H3.2, C26B9.5, C29F3.7, C31H5.6, C44H9.6, C45E5.1, C49A9.2, C49A9.3, cah-3, cept-1, cgr-1, clec-160, clec-56, clec-57, cnnm-2, cpr-5, cpz-2, csq-1, ctsa-2, ctsa-3.1,
daf-36, dct-6, del-6, dhcr-24, dhs-3, dpyd-1, dsc-4, ech-7, elo-2, elo-5, elo-6, ent-7, eppl-1, exc-15, F07A11.4, F09B12.3, F17C11.12, F21D5.3, F28H7.3, F32H5.1, F35C8.5, F38B6.4, F46H5.7, F56F10.1, F58G6.7,
far-8, fard-1, fshr-1, gas-1, gba-1, gcp-2.1, gcst-1, ges-1, gldc-1, glt-1, gly-5, got-1.2, gst-26, gst-27, gta-1, gtl-1, H43E16.1, haao-1, haf-4, haf-9, hpd-1, hpo-34, hrg-11.2, hrg-11.3, hrg-11.4,
idhg-2, ifb-1, inx-16, irg-7, irg-8, itr-1, itx-1, K04A8.1, K09G1.1, K12H4.7, kola-2, kola-5, lbp-6, ldp-1, lys-8, mans-2, math-26, mct-3, mct-4, mua-6, nep-17, nep-22, nhx-2, nkb-3, nrf-6,
nrfl-1, nspg-10, nspg-13, nspg-6, nspg-7.1, oat-1, oatr-1, pacs-1, papl-1, pcp-1, pcp-2, pcp-3, pcp-4, pept-1, pes-9, pfas-1, pgm-2, pgp-3, pho-1, pmp-1, pmt-2, pqn-22, ptr-14, ptr-21, ptr-24,
R07E3.1, R09F10.1, R09H10.5, R10H10.3, rhr-1, scav-1, slc-36.2, smp-2, spin-1, spl-1, sptl-1, sptl-2, sptl-3, srdh-1, strt-10, T05E12.6, T08B1.1, T10G3.3, T16G12.1, T19D12.1, T21C9.6, T28F3.8, tald-1, tba-4, tdo-2,
tmem-135, tre-3, tre-4, ucr-2.2, ugt-17, ugt-48, vha-11, vha-12, vha-16, vha-20, vha-4, vha-6, xdh-1, Y16B4A.2, Y32F6A.4, Y43C5A.2, Y49E10.18, Y54E10A.17, Y54F10AM.8, Y7A5A.1, zipt-13, zipt-2.1, ZK1320.3, ZK1321.4
